Organism: Homo sapiens
Source: miEAA, miRPathDB GO Biological process mature

microRNAs (4):
hsa-miR-125a-5p hsa-miR-34a-5p hsa-miR-452-5p hsa-miR-19a-3p

microRNA set: regulation of chronic inflammatory response
